hyperpigmentation
Mus musculus, Mouse Genome Informatics, Mammalian Phenotype annotations of single-gene genotypes

excess of pigment in any or all tissues or a part of a tissue

Identifier: MP:0001188
Parent terms: is a pigmentation phenotype
Child terms with annotated genes: increased tail pigmentation (14); increased ear pigmentation (11); increased foot pigmentation (34); increased skin pigmentation (1)

Genes whose perturbation gives this phenotype (17):
- Acd (adrenocortical dysplasia): Acd<acd>/Acd<acd>
- Aldh2 (aldehyde dehydrogenase 2, mitochondrial): Aldh2<tm1.1Mak>/Aldh2<+> PMID:26150517; Aldh2<tm1.1Mak>/Aldh2<tm1.1Mak> PMID:26150517
- Dfp: Dfp/Dfp<+>
- Drd2 (dopamine receptor D2): Drd2<tm1Ebo>/Drd2<tm1Ebo> PMID:9717839
- Gna11 (guanine nucleotide binding protein, alpha 11): Gna11<Mhdadsk7>/Gna11<+> PMID:12533510; Gna11<Mhdadsk7>/Gna11<Mhdadsk7> PMID:12533510
- Gnaq (guanine nucleotide binding protein, alpha q polypeptide): Gnaq<Mhdadsk10>/Gnaq<+> PMID:12533510; Gnaq<Mhdadsk10>/Gnaq<Mhdadsk10> PMID:12533510
- Grm1 (glutamate receptor, metabotropic 1): Grm1<Tg(p18A4.B)1352Szc>/0 PMID:12704387
- Kit (Kit proto-oncogene receptor tyrosine kinase): Kit<tm2Bsm>/Kit<+> PMID:12754375
- Kitl (kit ligand): Kitl<Sl-con>/Kitl<+> PMID:7533739; Kitl<Sl-con>/Kitl<Sl-con> PMID:7533739
- Krt1 (keratin 1): Krt1<Mhdadsk12>/Krt1<+> PMID:16528356
- Krt9 (keratin 9): Krt9<tm1(KOMP)Vlcg>/Krt9<tm1(KOMP)Vlcg> PMID:23962810
- Mc1r (melanocortin 1 receptor): Mc1r<E-so>/Mc1r<E-so>; Mc1r<E-so>/Mc1r<+>
- Pot1b (protection of telomeres 1B): Pot1b<tm1.1Schg>/Pot1b<tm1.1Schg> PMID:18936156
- Prkdc (protein kinase, DNA activated, catalytic polypeptide): Prkdc<tm1.1Bpcc>/Prkdc<tm1.1Bpcc> PMID:21482716; Prkdc<tm1.1Bpcc>/Prkdc<+> PMID:21482716
- Rpl27a (ribosomal protein L27A): Rpl27a<Sfa>/Rpl27a<+> PMID:21674502
- Skc41: Skc41/Skc41<+>
- soo (sooty foot): soo/soo PMID:9271662

Further genes annotated to more specific terms (32):
Cbl, Dfp2, Dkf, Egfr, Gena100, Gena176, Krt2, Krt76, Mdm2, Mdm4, Mhdadsk6, Mhdadsk8, Mut495, Mysm1, Nf1, Rad50, Rgsc150, Rgsc183, Rgsc194, Rgsc207, Rgsc372, Rgsc45, Rgsc515, Rgsc526, Rgsc63,
Rgsc715, Rps12, Rps19, Rps20, Skc39, Trp53, Vangl1
